Gene set: soft body part
Species: Homo sapiens
Database: Harmonizome dataset TISSUES Text-mining Tissue Protein Expression Evidence Scores
Set type: tissue
Association: protein-tissue associations from automated text-mining of biomedical literature
Measurement: association by text-mining

Genes (589):
PAM16, OVGP1, CCK, NF1, PARVA, SST, ALPP, KRT20, MUC2, KRT7, KRAS, CDX2, SYP, MUC1, NRAS, ALPG, ALPL, NAV2, GAST, TP53, MGAM, ACP3, NPS, UST, CHGA,
HRAS, MUC6, DNAH8, FAM3C, CRLF1, TMEM11, TTN, ACHE, FOXQ1, TBX1, GRP, INTS8, G6PC1, RICTOR, TRIP11, SCN10A, CDKN2A, ENO2, TUBA1A, PGRMC2, STK25, KLHL27, PPY, SETD1A, GPHRB,
PGRMC1, SYNE3, GPHRA, POLR2A, HOOK1, GGT1, IP6K1, F8, BCHE, PTGES3, NKX2-1, FOXE1, MUC5B, COL4A2, GPD1L, TMEM54, RB1, GPS1, JPH4, ABI1, IP6K2, SMAD4, CA2, PRSS1, SHKBP1,
PCNA, APOLD1, SERPINA4, HMX3, SIX1, METTL13, GCG, CRISP3, TG, LTF, SETD2, PYY, CPA6, CHRM5, ZNF197, MKI67, MUC7, TECTB, MLH1, CST2, VIP, API5, SLC15A1, APBB1IP, RBPMS,
CLGN, ARTN, MX1, CCKAR, QRFP, GPS2, PAX2, FUCA1, CDCA8, CELA1, TAC1, COL4A1, IGF1, CTRL, SERPINB6, SLK, SAV1, B3GAT1, KRT17, INS, CST1, CPB1, MBP, LVRN, FBXO2,
CELA3B, ITGA2, NTS, HEXD, ESR1, ABRA, CDX1, TMTC1, KLB, CNR1, ERBB2, CAT, OXTR, LAP3, RAD23B, SMCP, PIDD1, ASL, EXOC2, SPAG9, MDH2, BEX2, PLA2G1B, GGT2P, LRRC4C,
CLIC4, G6PD, CA3, SELENOM, GPX4, INTU, MNX1, RNASEL, CRIP1, UBE2A, CDX4, PGR, ZFR, STAB2, TNFRSF11A, NSL1, TTK, CLPS, NCK1, TSPO, MINK1, CLDN11, FAIM2, MSLN, PCLAF,
SLC29A1, ELOVL5, GOT2, IGFBP6, CILK1, PTGES, CD79A, GNRHR2, CLCN2, CALCA, DECR1, TMPRSS15, FOXG1, ATOX1, APEX1, SPINK1, CLDN18, CHRM4, EBF1, RERE, CTRC, NPY, IGHV4-34, PGF, DKC1,
TACR3, LYZ, ZNF135, GPX1, RGMA, AKR1C3, CCKBR, GOT1, RPGRIP1L, TBCE, ANGPTL6, TECR, SLC25A4, BBS1, FOXI1, CCND1, COPS2, RAPH1, ELAVL4, HPGDS, CSN1S1, MSH6, PRSS3, ENPEP, CTAG2,
ADGRL4, FGB, CDIPT, CS, CLDN7, OR10R2, GM2A, CCNH, CTNNB1, ELOVL2, TPO, ATAD3A, CALCB, SCO2, EZR, WNT9B, ELAVL3, SPP1, TYR, NUTM1, CDO1, IRX2-DT, NAV1, GPX5, ESRRB,
FTL, SGSH, HAS1, ACR, FST, TNFRSF8, SLC67A1, PIGY, KRT9, CDC42, STATH, HSP90AA1, MAP2, CSN2, PAX6, ELAVL2, USP9X, MYO7A, MUC4, TGFB2, TFF3, SCGB2A2, GRB10, CHFR, FDXR,
CHRM1, TACR2, OTX2, CLDN4, PTGES2, MRC1, PTPRF, SERPINB8, APC, MSH2, MPIG6B, GREM1, TPM1, PDPN, NOS1, FABP5, ADGRV1, PAX8, CYS1, S100A4, MARCHF7, NPB, ACTB, GAPDH, ADCYAP1,
RAC3, RAC1, ACTG1, PSAP, CXCL1, SDCBP, FRY, IGLV2-8, TNFRSF14, SLURP1, HRG, NANP, FLAD1, FGD1, NOX5, ARF1, BTNL2, GAMT, LMNA, GATM, CSPG5, RBSN, MLN, HDC, SLC25A19,
TPRG1L, GRB7, H2BC26, H2BC18, H2BC9, H2BC5, CLIP1, LY6E, CALD1, H2BC1, ENTPD5, H2BC7, H2BC4, AQP4, PDYN, SARS1, NBPF1, FBXO17, MOG, PAX1, DYNLL1, SOCS3, TARS1, CELSR3, MYLK,
MEOX2, ZKSCAN7, FGF2, VWF, KRT86, ENO3, EPHX1, EFS, TP53INP1, GART, ASPA, PPARGC1B, FGF19, BMP5, DPP7, WAS, MIR31, MED28, MAG, GADD45A, FABP6, CXCL9, PTGS2, B4GALT5, MX2,
PNLIP, TRDN, IGLL5, OTX1, NT5E, ZMPSTE24, EYA1, PRRC2A, WNT2, NPC1, ADAM2, DNM1L, AMY1C, AMY1B, IGFBP5, AMY1A, FOXJ1, FGF10, PAX9, APOC2, NMS, FLNA, PITX1, PDS5B, SIL1,
STC1, SIX4, RPSA, WNT2B, RFXANK, CFB, FAT1, PITX2, NKX6-2, UROD, PIK3CA, RPTOR, SLC25A16, HHAT, MAP3K20, CA6, MON1A, XRCC3, GBX2, CD5, CEACAM5, IL31RA, COMT, ELAVL1, SERPINB3,
HAS3, MRI1, ABCC8, TGM2, MECOM, WWOX, DUT, PEPD, AFP, ACD, KLF10, PKM, IDH2, PROX1, HNF1B, GPANK1, SLC4A4, KCNAB2, GOLPH3, KL, CDSN, FES, DACH1, NKX2-5, SULT1E1,
GNS, CYBA, HSPA9, HMBS, NMT1, CLDN5, SLC25A20, LHCGR, CYP7A1, PCYT1A, NDUFAB1, CAMK2B, CSAD, ADAMTS2, LGR5, APEH, GH2, ACOT7, EN1, TRPV1, MCM7, BDKRB1, BIRC2, GNRHR, DMRT1,
PRKAR1A, NOX4, STS, JMJD6, PLD1, IARS1, IL32, THOP1, GIP, GGH, UTS2, LBR, CLDN1, LCT, APOA4, NPC2, BANF1, LAX1, ADSL, PLEK, IL1R1, KMT2A, MAP1B, GFAP, RHCE,
SPG7, EEF1A1P6, NME3, NME4, COL18A1, ALAD, UBA52, TSHR, HP, NID1, ADM, GLUL, HPR, NR0B2, PGC, TBK1, UBB, HCRT, FSHR, MAPT, PLD2, TRPV5, BCS1L, RHD, H3-7,
H3-3A, H3-3B, EEF1A1, PVALB, KLK1, GBA1, PROS1, GRB2, SERPINA1, OLIG2, SLC1A5, FADS2, PON1, ALB, PXDN, VIM, RAD51, POLI, POR, CBL, GSTM2, GPI, ABCB11, PTCH1, FAAH,
FOS, GSR, CHKA, GSTA3, GSTA2, GSTA4, GSTA1, ALPI, MMP11, HK1, EPHX2, GLI1, PPARD, SLC2A1, DBH, ZHX2, FOSB, GUSB, CALB1, SREBF2, ISL1, ADCY2, MGAT4C, PPP1R12A, ACAN,
MAP4, MDH1, LATS1, AANAT, RARA, NOS3, HTR1A, TSKU, CHAT, HSD17B1P1, LY96, GH1, PLA2G2A, NME2
